# positive regulation of endothelial cell chemotaxis to fibroblast growth factor

Organism: Canis lupus familiaris
Source: Gene Ontology annotations
Aspect: biological process
Evidence codes: IEA electronic annotation

Any process that activates or increases the frequency, rate or extent of endothelial cell chemotaxis to fibroblast growth factor.

Genes annotated directly (1):
- FGF16 (fibroblast growth factor 16): involved in, IEA

Identifier: GO:2000546
Parent terms: is a positive regulation of cell chemotaxis to fibroblast growth factor; is a regulation of endothelial cell chemotaxis to fibroblast growth factor; is a positive regulation of endothelial cell chemotaxis
Regulates: positively regulates endothelial cell chemotaxis to fibroblast growth factor
